phosphoglycerate kinase 1 deficiency
Danio rerio, Alliance of Genome Resources disease annotations

A glucose metabolism disease characterized by impaired ability to break down glucose resulting in the variable presentation of hemolytic anemia, myopathy, and neurologic anomalies that has material basis in hemizygous or homozygous mutation in the PGK1 gene on chromosome Xq21.1.

Identifier: DOID:0111933
Synonyms: glycogenosis due to phosphoglycerate kinase 1 deficiency; glycogen storage disease due to phosphoglycerate kinase 1 deficiency; GSD due to phosphoglycerate kinase 1 deficiency; PGK1 deficiency; PGK deficiency; phosphoglycerate kinase 1 deficiency with levo-dopa-responsive parkinsonism
Parent terms: is a X-linked recessive disease; is a glucose metabolism disease
Evidence codes: IEA electronic annotation

Associated genes (1):
- pgk1 (phosphoglycerate kinase 1): implicated via orthology, IEA based on PGK1 (Hsa)
